Transcription factor: CDKN1B (cyclin dependent kinase inhibitor 1B) (part 1 of 4)
Species: Homo sapiens
Database: TFLink, small- and large-scale evidence

Targets (12409):
ADD2, ZNF704, HIVEP3, TSLIG3A, FAM89B, PTGR1, AGT, LRRC32, UBE2D3, HECTD2, CCDC38, NEK11, LPCAT1, CGGBP1, ATP5F1C, DNAJC21, TRBV9, ALPP, MATN3, CHML, ELP2, SSX2IP, APOA1, EFCAB14, ZDHHC18,
MBD6, RNF25, WDR72, MASTL, EIF3J, DYNLT3, MTURN, IL23A, IFT70A, NID2, GNAI3, PARP14, MTDH, EXT1, OSCAR, ARF6, ARHGAP35, ADAMTS3, LSG1, TPR, DMAP1, ZBED1, PRR7, RGMB, RTN2,
PCSK4, MROH1, SMIM14, TRPC1, PNPLA2, RAB37, RPH3AL, ZNF778, EPSTI1, CBL, MBTD1, HSD17B4, ABCA1, CPSF1, MARVELD2, YIPF2, ETFRF1, PKM, PSMC5, SOCS4, SLC20A2, RASSF8, B4GALT6, ZSWIM6, CLYBL,
SLC4A2, TNNT3, SLC36A4, G3BP1, SIN3B, ME3, NEBL, CXorf58, MIB1, SLC38A9, KCNK6, ADPRM, ERF, ZIC2, RGS10, CLCN7, CCN3, ERO1B, DYRK1A, CSRP1, SLC34A1, PLEKHO2, MB21D2, RGL3, PKP2,
CCT5, BRPF3, DCP2, APBB3, ZCRB1, PLEKHO1, EIF4G2, TMEM229B, FXN, CFAP68, ENTPD2, SCO2, SERF2, FBXL3, ANO7, ACY3, ZCCHC9, SACS, TSTD1, FANK1, BMPER, TSSC4, PRKG1, PSME3IP1, SOX6,
ARHGEF39, FAM86C1P, PRMT9, CENPM, FEZ1, IGSF1, RPL5, AFG2A, PTMA, SSPN, TMEM127, ITPKA, ZNF425, MAPK6, CHCT1, CA5B, SMURF2, TMEM232, HOOK1, SCAMP3, MRC2, DNASE1, IFT52, ISOC1, MAP1B,
SERINC2, CHEK2, JAG2, SCAI, COX19, USP5, REEP5, RNF168, ANKRD13C-DT, CHN1, MDP1, ATOSB, BHLHE41, MPI, NDUFS1, UCKL1, PHF19, CYTH4, PLEKHA6, HIVEP1, RDH12, WNK1, PHKA2, CHD3, TASOR,
ATL1, GDI2, SACK1A, RGS12, LAMTOR3, IGFBP4, RALGAPA1, HELLS, ZNF318, GALNT6, LZTS2, SV2C, HUWE1, DRC10, EXOSC4, MAGEB2, C6orf120, TRIM61, MYC, SPANXB1, C5orf47, DNM1, RAC1, ICAM2, TSC22D3,
SERINC1, SATB2, EPHX1, ZNF57, KLF3, SMS, CTNNBIP1, NDUFC1, WDR45, NPR2, PRDM11, RNASE4, LETM2, H2AC20, OTULINL, ZFPM1, GMFG, MPND, ABI3BP, TCIM, DPH2, FOXP1, ALG13, BRI3, INTS5,
CLIC3, P3H3, SLC48A1, ARFGAP3, PSMD4, GPN2, BMAL2, TTC9, ERO1A, PHETA1, AP3S2, KRTAP9-6, STK32B, CYB5R1, CLDN6, OCIAD2, SHOX2, VPS28, CANX, OCLN, SPHK2, FEM1B, NTNG2, SLC4A1AP, ZCCHC18,
RDH11, NELFB, SREBF1, SLC40A1, HHEX, TK1, SALL2, NLK, MRPL46, MRTFA, TRIM35, PXT1, VTI1A, CCDC142, SLC16A6, ABCC6, NUCKS1, MKNK1, CCDC7, ETFDH, PFN4, SLC49A3, ARHGEF16, MSANTD1, SSH3,
ZNF414, RAB13, ENTPD6, SPAG4, DHRS4L2, ELL3, VSIG10, KLHL11, MEX3C, PRKAR2B, EDEM3, FAM50A, FBXO22, CHRNA7, TACR2, CIB4, ZNF888, RPL27, NMU, REXO4, DNAJB1, KRR1, COPE, B3GALNT2, ZNF878,
SRRM1, PIP4K2C, CERT1, DOK1, TMEM106B, NOMO3, VWA8, LYNX1, COX7C, DENND4B, MAL2, SF3B1, ULK3, CNNM4, AP3M2, RFC2, RPUSD3, TRBJ2-1, PRKG2, AGGF1, SHROOM4, SEPTIN8, PANK4, TTI2, GUCY1A2,
RCBTB1, NKAIN2, TAF8, KCNB1, TIMM13, APEH, TMEM181, GCLC, FBXO15, TIMM44, USP32, IL6R, CCRL2, CNTN1, MYRF, SYNE4, MDH2, ZNF768, AKAP17A, GAS2L1, KIAA0513, DAP, LIPT1, FCHSD1, GRIP1,
TMEM107, FOXM1, ZSWIM7, ARVCF, SGTB, MYCBP2, TRIM25, SOX9, ATP5PB, HNRNPU, ZNF696, SEMA6C, UBR4, GPAT3, ANKRD16, OSBPL6, AXIN2, PARP9, MINDY2, BAG3, UGP2, XPA, PRSS23, PINK1, LARP6,
RBM33, HSDL1, FOXN3, USP51, TTC32, TTL, CDKAL1, HSPA2, RAB34, CHSY3, MAML1, PACSIN1, PVR, SLC2A11, KLHDC9, FSCN2, NSFL1C, BRPF1, NCKAP1, GCGR, CPE, GATAD2B, SVOP, RHOA, RAB11FIP3,
LAMB1, ITGA2B, RAD51C, RNF207, CARHSP1, SYPL2, POLD3, TBC1D2, PLAU, SGSM3, RNLS, DGAT2, TMEM248, NBR1, HILPDA, CCDC74A, BPHL, SRBD1, DDHD1, MED24, ANKRD23, ACP7, TFAP2C, PARD6B, THOC5,
CNTNAP3, FKBP7, POLD4, ZNF596, ZSWIM9, RNF41, HSPG2, PRRT4, TCF12, TBC1D10A, ZNF804A, SERAC1, ETV3, TOP2B, RAD21, HLA-DMB, RGS9, EPS8, TRAP1, RMP64, ACSF2, AGPAT1, MMP11, COPRS, CD163L1,
LMNB1, ADGRV1, NUP205, SAXO5, GTF2IRD2B, VAMP2, TP53I3, KCNH8, DOLPP1, NBDY, BANP, SNX27, ANKRD18B, ANAPC10, PTS, RASGRP1, KLHL29, CXCL12, GLYCTK, ZSWIM8, EPN3, DUS3L, PCBP2, ACTN1, TCEA1,
SLC22A23, SAT2, SLC9A7, AIDA, MMS19, SAR1A, PHAF1, STAT5A, ENOX2, PYM1, HLF, SLAMF9, PACSIN3, SNX1, PCSK5, NRIP1, NSMCE1, PURB, NPHP4, NAGPA, ERC2, LYPD3, NLGN1, AASDH, SIPA1L3,
MED30, ATAD2B, HASPIN, TRAPPC2L, KCTD2, FANCE, RNF185, SPTBN1, RASAL2, HES4, KCNJ10, MRPL40, GNAL, SLC35C1, PCM1, PLCD4, ZSWIM5, GMPPA, IGSF3, SSC4D, MAGOHB, NXT2, GADD45GIP1, LSM2, ATP5F1E,
SEC61G, AKAP10, TENT4A, COPG1, KMT2B, YIPF7, PSIP1, P4HA3, CCAR2, KRT80, POLB, EFNA3, RSRC2, CLCN3, IRF2BP1, CST7, GMNC, C8G, H2AZ1, ABR, RAP2B, EFCAB12, GPR176, NBAS, RHOF,
PICALM, DNAAF19, JMJD6, GNG10, ZFP30, CREB3L2, POLR1B, GREB1L, GRK4, MTARC2, UBE2Z, PPP1R18, APLN, HAPSTR1, LRP5L, RAB8A, ZNF787, AKTIP, SCRN3, RTCA, TXLNG, RPL13, MBD5, RIPK1, CCDC181,
ERCC4, DHCR24, CNTN2, ARC, PRORP, TUBA1A, SLC36A1, ACTR3C, CDC73, MRPS16, DENR, PEX1, ZNF433, SNTB1, DBN1, RIOK3, CMTM6, MAP3K2, STK36, DAAM2, PMS1, PTPMT1, KMT2A, TPMT, RMDN2,
TEX48, CNNM3, ZC3H14, GOLGA7B, ATOH1, VTCN1, RAB2B, CAMK1, CFL2, PTDSS2, SLC35E4, APBB1, ZBTB4, SACK1G, SLC25A38, FOS, RTKN, FLNC, FAM20C, CACNA1H, GFOD1, GALNT18, GPNMB, NIBAN3, ACADL,
UNG, GDF15, PRMT2IP, BLOC1S5-TXNDC5, MAN2C1, FZD6, EP300, SBF2, ANKRD36C, MPG, PPOX, DCLK1, FDFT1, AGRN, WARS1, DCPS, ZBTB6, AASDHPPT, ANXA2, MPZL2, CRADD, SF3B6, OSBPL5, DGKE, ZNF48,
FOXJ1, UNC119B, ATG3, LRRC2, TBXA2R, CASZ1, BCAS2, SAV1, EPS15L1, SRSF4, ORMDL2, GNB1L, LANCL2, EPDR1, ZNF91, MYO1D, ATF2, MAPK10, CCDC88A, NAALADL2, SPEF1, SCD, ATXN2, LYRM2, SKAP2,
NDUFB2, DCAF5, MPP3, EPHA5, PSMB5, AGPS, ZNF557, CCDC82, MBNL2, FN1, BEST1, ATL3, PARP16, ZDBF2, CCDC149, NCAPG, FGFRL1, SOCS3, ZNF721, SPIN3, RNF24, DTWD2, AVEN, RHBDF1, FGF1,
MTMR14, MICB, PMEPA1, AP5M1, ETV7, NDUFV2, ITSN2, PYGO2, KBTBD3, ABLIM3, DMKN, SYTL1, ADAMTS14, ZNF621, MAP3K11, ZNF185, MZT2A, IAH1, SUV39H1, TCF3, MISO1, DFFA, GFPT1, NPW, TMEM8B,
TRGV1, NR2F1, CHRNB1, PRDM8, EAF1, SPACA6, HACD2, COX7A2, MTIF3, LRIG2, TNKS2, XRRA1, ANGPTL2, EPHB2, WNT4, MICOS10-NBL1, MIEN1, RTN4RL1, CFAP276, CACHD1, CCNB3, GMPR, PRCC, MCTP2, VPS37A,
RNF10, GABBR2, AURKB, KLF2, LRRFIP1, IDUA, KDM5C, IRF7, PABPC4, SIRAL2, RNPC3, CIMIP5, PIK3R5, HMGB2, NOP14, FOXA1, NUDT16, GYS1, PARP4, GNG12, MAB21L4, SNRPB, FLOT1, RIN2, BSDC1,
FLYWCH1, OSBPL11, TTLL2, WDR74, NRG3, PUS3, CYRIB, PURG, TPD52, CCND1, STARD6, RFXANK, TPM4, CNOT4, F13A1, PKNOX1, HOGA1, PGD, MITD1, DKK3, HFM1, ATF7, METAP2, FEN1, MGST3,
APC2, MFGE8, FGFR4, RPN1, PALS1, WDR26, IFITM1, LYRM7, NELFE, PAAT, CORO6, LMOD3, MIF, RASD1, PANX1, PIK3C2A, HMSD, EIF1, PTBP3, GABRE, EEF2, ENPP4, CILK1, CABLES2, CLPTM1L,
FAM117B, KIF1C, CREBBP, MIX23, PIK3CB, LSS, ELMOD1, VDR, DHRS7, KHDC1, AZIN1, ACTR1A, DENND4A, DENND1B, AAMDC, OSMR, ITPR1, MARF1, ARHGAP1, BORCS8, C2CD3, TXNIP, ICE1, ATF6B, TTC8,
ERBIN, TBC1D9B, DDX42, FAM13B, PSTPIP1, SLC2A4RG, HERC4, FJX1, IL7R, KAT5, CFAP46, FZD4, NEGR1, TLCD4-RWDD3, NGEF, RXRA, SNX10, VCF1, RTEL1-TNFRSF6B, PROS1, SETD2, CCNL1, RANGRF, CLN8, EME2,
WDR25, IDH1, DOK6, DCTPP1, PRDM16, TLN1, SMOX, ITGB1, BLOC1S5, C11orf98, TMEM74, RCCD1, TMEM50A, OTULIN, MXD1, RGP1, HPD, RAB22A, CFAP70, MTUS1, PROSER2, SLC38A2, TXNL4B, BATF3, PI4KB,
SHF, ABHD17A, TMEM218, CT62, FHIP1B, SLC34A2, USE1, ERI3, SLC6A15, OTUD5, NCEH1, KIAA1549, AHNAK2, PCIF1, SEPTIN11, MID1IP1, MCUB, RECQL5, TMEM217, FAM25C, DAZAP1, TPST2, EIF2AK4, CETN3, USP4,
PCLO, LCLAT1, CA13, ALPL, DDX46, RGL2, ACTMAP, APMAP, EXOC4, ACYP2, CDR2L, ZNF620, POC5, ARMC10, AMMECR1L, SLCO4A1, TERF1, TTC16, NT5C, ZNF260, MTERF4, ARG2, RNFT2, POLR3D, MACO1,
NVL, JPH1, NUMBL, ZNF540, E2F7, CDCA7, ZNF200, HSPBP1, TRPM4, MSH3, ATP8B3, PABPC1L, FOXRED2, PROSER1, TELO2, ANO1, MIER1, SLC35B4, CLPX, SLC6A8, SPTBN5, MPPED2, INTS3, MFHAS1, RTTN,
EP400P1, NR2F6, UHRF1, CRYZ, CHTF8, DTL, SCMH1, PET100, L3MBTL3, DAB2, FAM227B, TMEM160, PRR16, PPP1R13L, KAT8, SLC66A3, BHLHA9, RBMX, TMEM186, UBE2K, GNPDA2, KDSR, RBCK1, RUBCN, NPPC,
TOPBP1, STARD13, LIG1, SPART, OXCT1, CDC42EP3, LONRF3, WFDC5, ROM1, OSBP, TAF6, FARP2, HERC1, ORAI2, ZBTB42, TRIR, BCLAF1, ESYT2, NAP1L3, CCDC184, MOB4, KCTD6, MTHFR, YWHAG, ESPNL,
NOL8, LY9, CRHR1, KDM6A, BANK1, HECTD3, PDLIM1, ETS2, TRMT61A, DNAH6, TSC22D2, GNA11, SPIRE1, HSD17B7, IFNGR1, ARPC5L, NSUN7, MYBL2, BZW2, RANBP9, AKAP9, PEX3, TNXB, CRIP2, LYSMD2,
KCNIP2, EFCAB7, SYVN1, GOT1, IFT56, DNAJB12, WBP4, STK3, PCTP, ARF5, CCNG2, TLCD3A, ZSCAN5A, ZNF71, ARHGAP18, HOOK2, YWHAQ, NUF2, RAI14, CSRNP2, SEMA4B, STAP2, CYSRT1, WBP11, ZNF543,
ELMOD3, MIF4GD, VMP1, DOHH, ACOX1, SCARB2, TRIP10, VIPAS39, PIP4K2A, PAPOLG, EEF1B2, WFS1, PSMA7, CYB5R3, ZNF490, TGM2, DUSP1, OCIAD1, TRPC3, SFT2D1, KRTAP4-9, BKGD, AP5B1, ZNF232, HDLBP,
ST3GAL3, ETFB, AKT2, NR4A1, CCDC110, ZNF219, ATL2, LACC1, FXYD5, VPS53, CTCF, FANCC, IL7, GRN, ABCA4, NEK5, CYB5R4, HCLS1, SRCAP, SH3YL1, TRUB2, ZCCHC2, FAM229B, B4GAT1, MAGI3,
SH2D3A, KIAA2013, CCDC24, LRIG3, SDC3, WDR46, ALG8, TEX261, BMP6, CZIB, WDR3, CARM1, SFRP4, ADPRH, PTER, VRK1, MYB, UBE2F, DLG4, MDM4, ELF2, HCN4, SPEN, SKIDA1, FDX2,
RPL36, DCAKD, SERPINB11, LY6K, PLCB3, RIPK4, ANKRD10, ANKRD29, LMNA, CHD4, ODF1, APOA4, ARFRP1, LOC441493, LTBP1, ACBD4, HAUS5, MYO1E, ABTB2, TCFL5, RGS4, INPP4A, PEPD, ZNF610, CIRBP,
MSMP, GCC2, NDUFS3, ATP5ME, LTBR, MX1, CENPP, RPRD2, ASCC2, MPHOSPH6, MRPS10, NOCT, PITX3, LSM8, TRPC4, FUT4, AP3M1, COX5A, CLBA1, RNF103, RPS4X, RIMS3, RIGI, ATP5MF-PTCD1, GGNBP2,
ZNF276, EIF5B, TBC1D23, TSTD2, HPCAL1, BSG, ZFYVE28, MACROH2A1, MAPK12, TRIM6-TRIM34, SPCS3, ENO3, C19orf12, MAPRE1, POLE2, ATG9A, DISP2, RPS17, MTO1, EI24, PHPT1, DPF3, SMIM19, TECR, MOV10,
ASAP2, NSUN3, CAB39, TEX264, GNAT2, CPNE1, BUB1B, CNKSR2, MRPS17, SMARCD3, PHIP, RAB8B, PEX11A, TRIM15, SLC50A1, NEURL2, FCHO1, CARD9, MCM3, CDPF1, PBX2, FAM124A, KIAA1586, HS6ST3, SPINT2,
PSMC3, OTUD1, FFAR4, P4HTM, SLC25A16, MYOM3, IL5, KRI1, APPL2, DPY30, WDR4, MRPL36, AP4S1, SPTB, PDE4DIP, LMO2, MAN2B1, DCP1B, C16orf86, HDAC7, ARMCX1, FAM221A, ADHFE1, UBB, M6PR,
SNX7, GNB5, GM2A, DIABLO, SEPTIN5, TIMM23, C22orf39, SSPOP, AGBL2, DHFR2, YARS1, CRISPLD1, RPP38, SCG2, WDR18, TBC1D4, EIF3K, VAMP4, FBXO8, QARS1, URGCP, UBE2L5, RAD51D, FLII, HLA-B,
MT1A, FARSB, BLTP1, TCEAL9, IRS1, PRELID1, HLA-A, MTF1, H2BC4, RASL11A, MAP6D1, TLE5, CHCHD10, HAGH, WDR6, CNOT6L, DENND1C, HIBCH, GIGYF1, PCYT2, RTEL1, UBE2R2, ZNF616, ALG1, ANKRD34A,
SSNA1, MND1, SMARCC2, POLM, NFKB2, ZDHHC2, NDUFAF8, UBE2I, ANKRD65, AKAP13, CEBPG, ANKRD11, ATP8B1, MAF1, TMEM275, MCM3AP, NMNAT3, ZNF358, YTHDF1, CAMKK1, PPM1N, PTAR1, LSM6, SPRED3, PAIP2,
RPS21, EXOC3L4, AKT3, EFNB2, ZHX1-C8orf76, DTD2, ZNF197, KIAA1143, TRERF1, THAP11, CENPF, MRPL9, INSIG2, ARHGEF7, SLC7A2, APPL1, EIF4E, DYNLT2B, DDX17, COL12A1, CCR7, LTB4R2, DDIT3, HIRIP3, ATP2C1,
IMPA1, TRMT1, USP30, DHX34, GPN1, C6orf141, LATS1, CCDC172, MICAL2, XRCC6, CDCA2, ITCH, ANXA3, USP48, NIBAN2, SETD7, NIPSNAP1, BPGM, CALR3, PEDS1, PPWD1, TTYH2, SLC14A1, LDHA, CEP350,
ASNSD1, CMTM4, HPCAL4, KIF4A, ENO1, TIPE1, SPNS2, CAPN2, HAT1, MRPL55, PLK1, ZC3H15, ZNF791, RAB6B, TUBE1, RGS6, FBXL8, MOK, HLA-C, MTCH2, NEO1, CDH1, USP40, TNS1, EPHA6,
ZNF644, RAB11A, HYAL3, TCIRG1, MAGOH, UBA6, SERGEF, FTSJ1, P4HB, LIN9, AKAP1, ZFYVE19, TBXAS1, HNRNPA2B1, ZNF304, SNORC, KDM4B, PPEF1, LAPTM4A, MRPL30, SIRT7, KIAA0232, NUDT21, ATXN7, SLC39A7,
MIOX, ETNPPL, CDC42EP1, PHF5A, TRAPPC11, PRDM6, RPS16, MBOAT1, ZHX3, RGCC, MET, EXOC1, TRMT112, ZNF837, HMBOX1, WNK3, PIGZ, SPATA13, USF2, ZNF345, LARS2, TTC12, THRB, RELB, PRKCG,
RAVER1, CALHM3, RPH3A, RAB20, DLC1, AKR1B15, CEP162, BAIAP2, SH3GLB2, DNAL4, TSLIG3C, ANAPC16, KLHL23, UBE2G1, N4BP2L2, DNTTIP1, EIF1AX, HERC6, DNAJB11, ERCC5, RAB9A, ABHD14A-ACY1, ARF3, ANXA5, ZSWIM1,
RALA, RTCB, AHRR, SLC25A19, ATMIN, TIMM17A, ZNF843, NAA60, CFAP263, GPHRB, SLAIN2, HCN3, SEMA6D, RIOK1, ACAP2, CARF, TMEM25, SCAMP5, GPSM2, BAHD1, FANCL, RALY, ACSL4, MYO1F, FBXO2,
KIAA1191, EXOSC10, TRAFD1, CDC42EP2, ZNF507, PTPRN, FBXO3, SLC25A22, PTGER4, ZNF592, CCDC144NL, RNF44, LNPK, TOR2A, AJM1, H3C15, SNRNP70, MPV17L2, GPR137, AMFR, CCDC18, SEC23B, PSMD6, TLK2, EGLN1,
CYFIP1, PLEKHA2, IGDCC4, PRRX1, C22orf23, ARMC8, ACP2, COL6A1, PCNX3, NAPEPLD, FBXW7, NUP107, MAP1LC3A, RAB40B, NGRN, LYSET, RGL1, NDUFC2, BUD31, SUZ12, RPS19, STK33, SEPTIN6, COMTD1, CBX4,
NEK1, GAREM1, VIRMA, OGFR, WNT1, BAG5, PFDN6, NAA16, SYN3, MED15, LMCD1, DENND1A, SCAMP1, GPR137C, SEC31A, NHLRC2, TMEM161B, RPL30, THEMIS2, LGALS1, ZNF81, MFAP3, MLLT1, DOCK8, NDC1,
MID1, ASPNAT, ACTR8, AREG, ITPRIPL2, FAM76B, ARFGEF2, PTDSS1, MORC2, ALYREF, MKNK2, MPHOSPH10, ZNF518A, LDB3, LMF2, LDLRAP1, PALB2, RBBP4, STRBP, SOX5, KATNAL1, TNFRSF1B, CCDC117, SLC46A3, ZNF444,
RBM19, THOC1, MED19, BORCS5, IGKC, PPARD, CCP110, MRPL18, GMNN, NPY1R, HINT2, MED28, ZNF491, TBC1D32, PSENEN, CDYL, SGO1, MAGEE1, DCTN6, UPF1, SPNS1, FOXN2, ELOVL1, TMEM179B, BMERB1,
SUMO3, SIGMAR1, PCDHB3, SRF, ADRB3, ZC2HC1A, TMEM47, COL13A1, ARID1A, MATN4, ELAPOR1, DAW1, FAS, VGLL4, CEP112, G6PD, GSX2, NANOS3, TESK2, MRPL28, LGALS3BP, FAM50B, THAP7, PAICS, TEDC1,
NEK9, TENM3, SNRNP200, VRK3, CFAP57, TRIM21, RHBDF2, IGKV6D-41, CYREN, NEK8, GLTP, MRPL37, EMC4, DNAAF8, ZNF100, ROPN1L, ERLIN1, IGLV1-47, NKAIN3, TNK1, RALBP1, IRAK4, DRC4, ZNF606, IFT122,
PAQR8, ALG11, TRIM8, GOLM2, FBXO27, ANKRD66, WDR48, RFC1, ALG10, MAP3K10, FAM107B, SMARCB1, MIMS1, ERC1, CSTF3, NARF, PHLDA2, DSEL, NUDT19, ADAMTSL5, ITIH4, RHEB, ARL8B, USF3, WDCP,
RPUSD1, CREG2, ADAMTS6, CAND1, SEC61A1, SHISA3, PIBF1, RFX3, CDH10, RNF149, SPACA5, NAV3, SAYSD1, POLR1G, BCKDHB, CCNI2, C1orf198, FN3KRP, URB2, YWHAB, ERGIC1, ANOS1, WDR33, TRANK1, EFCAB5,
BCR, IL12B, MAPKAP1, RAB3C, PDE4D, CYBC1, ZNF25, TUBG2, TMEM131L, ACSL1, TNPO2, CEP104, ACAT2, INTS14, MYD88, SRD5A1, PABIR3, ZBTB43, PTPN22, TRMU, IGHV1-3, CBFA2T2, ZNF529, SSTR5, RNF220,
TMPO, GRAMD4, C6orf136, TBCC, CXCR4, TCAF2C, SHROOM1, NRP1, SRP68, WDR20, MOCS3, TMEM41A, ZNF383, HEXIM2, TPK1, HINFP, AVL9, NBEA, LEMD1, GLIPR1L1, TMEM54, STAMBP, ZNF555, SERPINB8, GNL3L,
GCKR, GSTCD, ZBTB3, GSR, KDELR1, PRRC2A, DNAJB6, TIMM21, FAM9B, TMED10, C9orf40, CHURC1-FNTB, MRPL16, DMWD, PAF1, NFS1, DDIT4L, HSPA4, JADE1, RUFY1, GTF3C1, NAPRT, TMEM82, RABGGTA, TCTN2,
CFAP36, OTUD7A, SIK2, PACS2, FBLN5, SCARF1, GNG3, NAT10, UFM1, ZNF426, ZNF181, TPI1, USP8, ITPRID2, VMA12, TNFAIP1, DERL1, EDNRB, MYEOV, DHRS7B, TIMM9, GLIS2, INPP5K, DIAPH2, LYPLAL1,
USP43, ZNHIT6, MMUT, SUPT3H, CFAP210, NUP43, ISYNA1, MCUR1, SUPT20H, PAN2, FABP6, ABHD15, CTSO, LCN15, SYTL2, PPARG, IFITM2, HAUS4, USO1, TMEM256-PLSCR3, NOG, PLIN2, IFT38, JUP, LHX6,
PROCR, FTSJ3, PLEKHG4, MORN3, RAP1GDS1, CHCHD3, SCUBE2, KHDRBS1, SRSF9, TRIM24, IRF2, TKFC, FLVCR1, NAXE, FANCB, ZNF805, ARHGAP40, FOXO1, MTERF2, DICER1, SNRPD3, MARS2, TP53INP2, GDAP2, RLIG1,
FAM220A, BZW1, PID1, RPRM, CLIC4, MFSD8, CBLN2, BMP8A, METTL15, OVGP1, ABCB7, ZNF830, UFL1, ASS1, CUL9, ZNF780A, ABI3, CASKIN2, DNASE1L1, VPS18, CTTN, SLFN13, GDF11, MINDY1, MRRF,
BTBD7, DNAJA3, FKBP14, VRTN, INPP4B, ZNG1A, NADSYN1, POC1A, BBS9, FABP5, PEAK1, EEPD1, XYLT2, SCYL3, MAFK, DMPK, SLC10A7, VAPB, CEMIP, CAD, GDAP1, VTI1B, RPL36AL, FUT3, PEAK3,
ZNF20, GTF3A, KPNA5, ZBTB22, MOAP1, RFWD3, SAMD10, SCRIB, RPUSD4, UVSSA, CIMIP2C, VEZT, SEC24B, MSL1, ZNG1B, MYPOP, KLRK1, HMOX2, SSH1, MPZ, PLEKHF2, HSPA12A, PPP2R1A, DDX39A, PBLD,
TUFM, GPR39, DNAH17, IL13, TIA1, FASTKD1, GPR162, MRPL41, KLHDC3, MAD2L2, ANKS6, IL6, IGLV1-51, NDUFC2-KCTD14, OAZ1, FAM149A, GOLGA2, ADCK1, RGS19, MYO7A, PRIM2, UBXN8, SDAD1, MOCOS, YWHAE,
MIIP, USP9X, CHD7, CNTNAP2, ARMCX3, CEBPD, PLXDC1, CSAD, IL1RAP, VPS41, AXL, CSF1, NCOA4, CFAP300, PPIL2, SWAP70, SYBU, CEP95, PABIR2, PGAM2, NEK4, CHKB-CPT1B, LTAP1, DCLRE1B, ERMAP,
CYB5R5, HDAC8, BARHL1, FAM111B, ZC3H10, BECN1, TAF4, ARHGEF11, ELF3, ANKS1B, TTBK1, ATG12, TLNRD1, RNF126, PPP1R16A, TOMM20L, IER5L, KIAA0825, NECAB3, NAA38, DNAJC5, PRMT1, NF2, SLC7A6, PPP1R12A,
ZNRF3, GNS, SLC20A1, FBXO43, SCN8A, PSMD2, BTAF1, SLMAP, PFKP, SRRD, CSNK1G2, DDAH1, CNBD2, MYLK, PITHD1, REXO5, PLEKHN1, SIX5, SLC25A1, IFT74, PTPN23, TUBA1B, GPAT4, APBA1, MCTP1,
TRIM68, POP4, ST6GALNAC4, RPL3, ARL6IP4, QDPR, ACVR2B, RPL18, SLC25A29, PLEKHA3, MFSD6, ZNF746, CDCA4, PYCR1, WASF3, ATP6V1C1, GINS2, TMEM70, ZNF581, H2BC3, MAIP1, ANKMY1, PAPSS1, RBFOX3, ALDH3A2,
MESP1, NTPCR, ZNF451, USP53, FCSK, UGT8, KCTD3, BAG4, NOL9, NCBP2AS2, ACTR6, XTBD1, POLR3E, SRSF6, CABYR, KPNA4, JTB, ADD3, RBAK-RBAKDN, IRAK1, JMJD1C, AP1AR, HERPUD1, EGLN2, POLR1F,
CMC2, RBM4B, UBR2, EIF3B, TRIM45, ARPC1A, EIF3G, BEND6, GRB2, PGAP1, ELMOD2, ARHGEF38, GPSM3, MCAT, C9orf43, LINC02961, CLMP, POLA2, RNF5, DNAJC14, USP54, SMPD2, BAZ1B, AUP1, VGLL3,
REV1, STYK1, ARPC2, ENTR1, C1orf74, MAPRE2, CASP6, SETDB1, TIGD4, PCDH10, LMTK1, CHSY1, ZMYND10, SORT1, AP5Z1, PRR29, UNKL, PSMB9, TRAV18, TMX1, RPS9, REEP2, SEC24A, SEPTIN1, RBBP8,
ZNF630, PFN1, SLC25A12, RHOT2, C2orf15, RICTOR, CPNE2, ALDH1A2, DCUN1D1, BICD1, KRT17, HYKK, PIERCE2, PDZD2, WASHC2C, PAEP, CEP57, PKN1, MDGA1, GBX1, IGLV3-21, CCS, CERS2, BMAL1, ZNF585A,
MINDY3, XBP1, RPA1, LHB, INTS15, STC2, SEMA4A, PREP, HSF1, EIF2B4, COL14A1, ZNF428, ANKRD37, RBM15B, ZNF324, BLCAP, CPA5, BRD2, CMIP, ODF2L, BRIX1, ADK, PGLS, ATP6AP1L, ARRDC2,
ZNF282, NUP50, LBX2, SPG11, PHKG2, PPP2R5E, CRAMP1, MBNL1, S100A13, HMGCR, SF3B3, MCCC2, ZNF101, SLC2A14, UBE2F-SCLY, ZNF470, CDK13, GLB1L3, PGM2L1, ITPR2, SUGCT, MST1R, CHAF1A, SUSD1, ZNF462,
ZNF277, KRT7, RUNX1, TTLL6, TMEM156, SBSN, VPS39, PAM, ABLIM1, POU2AF3, ABCB10, LGI2, NFE2L3, ATG7, SLC35B3, MIA2, CSGALNACT2, MFSD1, MOB3C, PRDM15, OXLD1, ARHGAP5, KIFBP, HERC3, ZNF611,
SYNE2, TP53RK, CORO2B, DKKL1, ZNF774, PLEKHG3, PAWR, YPEL1, S100A2, APOBEC3B, PPP1R2, PLSCR2, GDPD1, HIF1AN, ARF1, ZNF594, PRELID2, SDSL, ATG10, FLCN, CATSPERD, SUV39H2, SSB, PLD3, SPOUT1,
AADAT, AQP11, PIK3C3, MTCL1, NLRC5, RELL1, SMYD5, DBNDD1, MTSS2, POM121C, HLA-DPA1, KIF14, UFSP2, RPS5, SLC30A1, KLHL20, SEC11A, SDF2, TMEM164, ERMP1, NDST3, ANKMY2, SIAH2, INO80, TXNDC5,
CCDC3, POLR2L, TRMT10B, ZNF518B, NFIL3, PLCD3, STOX2, ZNF501, SERINC5, HTATIP2, BCL7A, MMADHC, PMFBP1, AARD, METTL1, ID2, GTF3C3, METTL18, XKR8, CASP4, ANXA8, BLOC1S3, SAAL1, MACF1, GLT8D2,
KATNAL2, TRBV13, WSB2, GPR173, ENOX1, SEC23A, FKBP3, CCNY, ZKSCAN4, BAP1, SORBS3, EXD3, FOSB, C12orf43, CDH23, ATF7IP, FAM53A, SIX2, TATDN3, RBBP5, MRPL14, CYP4V2, NKRF, SPSB3, MLLT6,
DSCAM, CYTH3, SYAP1, MOSPD3, MEIS2, CLASP2, CPA4, NPFFR2, VASH2, C1QTNF6, ROBO3, KANSL2, DIAPH3, POMZP3, VPS35, NFRKB, HERC5, TMEM167B, FOXRED1, TSPYL4, NUP37, HMOX1, EEF2KMT, PCNX2, BAG6,
BMF, ATP6V0A2, PABPC4L, PAX6, ZBED4, C5orf34, FAM3C, ADD1, RPS2, LNX2, ABCC1, MYEF2, ECH1, MTG2, IFT22, ENAH, CDK5R1, OSBP2, PER2, ESM1, SPRING, LOXL1, ADCK2, NOD1, STK32C,
CATSPERT, ZMYND19, CALCOCO1, AP3B2, KCNQ2, FLI1, SYS1, ACACA, WDR36, ACSL3, NELFA, HOMEZ, APEX1, CD9, WDR59, SH3D19, TMEM132B, DERL3, COX4I1, EXOG, TRIM39, KATNB1, CCDC28A-AS1, ARL1, DST,
CAPZA1, MYO6, TIMM29, TIMM10B, PHAX, DSCC1, KATNIP, ARHGEF37, WWC1, TLE3, RYBP, ZFAND2B, BCL9L, CPOX, RBPMS, FLRT2, PSMD5, ATP10A, DOK4, FGFBP2, TOGARAM2, MYO1H, TSEN2, MAP3K20, FANCI,
DYNLT1, VPS36, VASN, EPHX3, NPTN, BCL2L11, S100A3, UNC119, COMMD7, SGIP1, FH, VAX2, CT45A10, PLCL1, DNAJC13, RPP25L, PTPRE, TRAF6, GAN, TM2D1, STK17A, TCP1, CDC14A, GPR107, FGF18,
RPL38, NICOL1, UBXN4, S100A5, PPP1R9B, ABRAXAS1, CRELD1, CCDC125, APBA2, ZNF485, RSBN1L, KHDRBS3, SEPTIN4, PROM2, LAMTOR5, STAG2, ASB6, CCT6B, CPT1C, FSCN1, RNF170, CCSAP, STAT1, LRWD1, GPKOW,
RPS28, MARK4, SLC25A44, ATF7-NPFF, JADE3, RBMS3, PPM1G, LYPD6B, SLC35A3, CLOCK, PIK3R3, MRPS28, MPZL3, DIXDC1, TP53, LYSMD1, MATCAP2, ZNF680, ZNF446, TMEM94, EHBP1, ATG2A, FREM2, SHMT1, UBE2N,
ZNF214, CFAP58, QTMAN, ZCCHC24, DIPK2A, MAP3K14, AEBP1, CHKB, STRN4, KLHL8, TMEM258, ADSS1, CAV1, ELAPOR2, COL8A1, NMRAL1, PAOX, GMCL1, MTFR1, PCBP1, PRPS2, CDC37L1, BATF, RPAIN, IGHV1-24,
POLG, CCND3, SAXO2, EOLA2, MAOA, RDH10, MOGS, ZNF227, NKTR, FADS3, FBXL12, DYRK4, THAP1, CD83, COX18, EMC7, ORC4, SOX12, DEPDC1, MED14, KMT5B, MTRF1, HPRT1, AKT1S1, HIGD2A,
PSMD10, HINT1, MDN1, SEC61A2, SMIM8, DUSP5, FNIP2, CAPZB, CLEC16A, CNTRL, SLC7A7, POLR2G, PROSER3, CARD10, DUSP10, PIWIL4, NAPG, ILRUN, RNASE11, PPT2, TRGV3, NFKBIL1, MERTK, MTR, MVP,
EPB41L4B, TRIM52, ZNF385B, PXMP4, MMS22L, MAD2L1BP, PLEKHJ1, CPTP, DMC1, IGHMBP2, VPS26B, PPIF, C9, GLIPR1, ZDHHC21, ASXL1, TRIM23, JAZF1, CUTA, TPD52L2, WDR55, METTL26, DZIP1L, CDCA3, DNAH7,
FYTTD1, ZNF646, SLC35A1, PHTF2, DNAI3, TYRO3, RASSF4, TOMM6, IQSEC1, LIMD1, ASB1, EMB, BLOC1S1, TDRD7, TMEM132A, APEX2, GPBP1L1, C4orf33, KANSL3, EXD1, FERRY3, AHDC1, GDPD5, PNKP, ALKBH1,
SCNM1, ADAMTSL4, NEK7, MEF2B, MCEE, KIAA0040, RAPGEF6, KLHL35, CDC25C, TLCD2, HEXA, KIAA0930, DLEU1, CYB5A, CD44, YJU2B, GNAI2, INCA1, DNMT3B, CSF2RA, SETD3, TOMM7, NABP2, SPOPL, PIPOX,
H3C1, VDAC2, CTC1, GPR63, ZFP69B, ALOX15, ZNF184, SYNJ2, RASGRP2, DPY19L3, FBXO34, ROR1, PHLPP2, ADAM15, SPTY2D1, ZBTB21, JAKMIP3, KLHDC2, SIRT1, ATXN2L, HPSE, UBAP2, GSTA4, TULP3, MAP3K12,
ZNF175, GFPT2, PRNP, SFXN4, MOCS1, G3BP2, RABEP2, SNRPD2, SACM1L, PAH, PDGFRA, L3MBTL1, UBR3, ZNF589, NUDT4B, EVPL, FGD3, PRDX1, FAHD2B, KDM1B, HEBP1, MYO9B, TUSC1, SSR1, KIF1B,
NFATC4, FIGNL1, SMARCA2, MAGED2, B4GALNT2, FNBP1L, FGD1, FARS2, IKBKG, EXD2, MLLT3, NR2E1, CLTB, CIMAP1D, ACCS, EBNA1BP2, IFT43, LTK, SLC25A23, ZC3H7A, CLDN1, CUTC, KCP, GNPDA1, TTC19,
PPIE, SLC39A6, KLRG1, NT5C2, CCL24, HOXB5, MIS18BP1, ZNF106, TMEM192, SELENOW, SMCO4, IGFL4, STEAP1, NFATC2IP, EFHD2, ARL6IP5, INPP5J, NAT14, EFR3A, GABARAPL2, BRAF, TBCCD1, MRPL58, POLG2, RPSA,
KIFAP3, CELSR1, FGD6, MGAT4B, CCSER1, USP6NL, CORO7, SENP7, UTP18, ACAD11, GPANK1, FICD, NDFIP2, FOXD3, ZNF572, NIPSNAP3A, NFKBIA, ADAM11, IRF9, SPTLC1, HOMER1, OXSM, KRT15, CUL4A, PPP3CA,
TANGO2, CLDN4, GOLPH3, GSDME, FBXO41, TRAF3, ERBB3, RRM2B, CIITA, KIF21A, HSPB1, DLG3, ODAD4, POU3F1, ZNF225, ATOH8, ERCC6, RMND5B, YES1, CNOT6, F2RL1, ELOF1, SERPINH1, SLA, TSR1,
WDR44, H2AC6, RNF180, CEP78, FMNL2, MRM1, MPP2, PLCG2, ACSF3, EIF5A, CDCA8, MEGF6, PWWP3B, ROMO1, PRSS12, SH3TC2, TRIM5, PPP2R2A, SNAI1, ZMIZ1, KIF20B, NGDN, RNF2, PLSCR4, FUT8,
PLXNA1, RCAN3, CEP55, PGAP2, SS18, PLEKHM3, DSG2, SOD3, RALGPS2, NAGK, NOP9, RBM48, FBXO21, AEBP2, UBXN11, PPP2R2C, THYN1, C10orf67, TECPR2, CPNE4, LRP1B, SNAP29, WDR47, NT5E, ISCA1,
ZNF16, ATOH7, RAB11FIP5, MKX, DONSON, MTOR, CDC16, MAFG, COMT, MX2, OSR2, ARID4A, RTF2, NOL10, TBX6, IQSEC3, SNTB2, VANGL1, ADAM8, MGME1, ZNF273, NSRP1, UHMK1, LURAP1L, MAGIX,
TMEM256, U2AF1L4, GRAMD1A, FBLN7, CRACD, ARMC9, CRLF3, ZDHHC15, SLC47A2, BLTP2, ARFIP2, IFFO2, ZNF568, DGKG, SMAGP, KRCC1, KLF7, RTL5, CLDN12, AK7, ATXN1L, H2BC21, LFNG, TRAPPC1, BCL7B,
PRR34, CEBPA, CELF6, PTPRG, LARP1B, SINHCAF, CDS2, YIPF4, IDI1, RBM43, CFAP20, POP7, ZNF443, HTR4, RSPO3, TMEM222, WDFY1, SAMD11, VAMP7, CRYBG1, CHD6, MAP4, CCM2, ZNF687, PTGES,
SCLT1, PAGR1, ARFIP1, MVB12A, HSPA4L, SERPINE2, RPLP2, EML1, GABPB1, H2BC11, LRP1, SLC12A8, KNOP1, GLA, CHIC2, RAD51AP1, TBC1D19, PPFIA1, ICA1, TPRA1, ZNF528, RRP12, ZMAT3, SMIM1, NOL6,
PLPP3, STAT2, DNAI4, INPPL1, ACYP1, NFIX, FBP1, ANKRD39, SKIC2, PFAS, UCK1, AZGP1, ILF2, CITED2, WBP1L, TUBGCP4, ACO2, IQSEC2, RABGEF1, EFTUD2, ANO3, ZNF783, NET1, CACTIN, RBPJL,
TENM4, CLUH, PPP1R3E, CTPS1, CLCN5, ZBTB9, CHMP6, EN2, NR6A1, CEP164, KCTD19, DLEC1, VBP1, SNRNP48, TOX, ZNF347, PDCD2, UBN1, MFSD12, UBE2G2, SGSH, SPRY1, PACS1, VAMP8, OTX1,
LRRC41, HMGN1, FBXO17, INHA, ISG20L2, IFI35, KPNA1, SCPEP1, BBS4, APLF, HHAT, RAPGEF5, TAF9B, TBC1D5, IGKV6D-21, SNAP91, SFTA2, RRP8, C17orf100, TNS4, CORO1C, FAM120AOS, ALOX5, PPP4R2, CELF4,
TIGD1, EARS2, ZNF614, USHBP1, PIH1D1, AGBL4, ATP5F1A, ADRA2A, PARD6A, RNF213, COA1, TRIM31, APOBEC3F, ZNF343, FRMD8, SPCS2, ST3GAL2, PES1, METTL25, UQCR11, C6orf47, VWA5A, STARD9, TESPA1, GALNS,
HSDL2, UMAD1, NACC2, EPN1, CRYBG3, MICU1, GPX5, YEATS2, FRAS1, SLC25A48, AP3S1, C1QTNF5, RPL4, ENKD1, STXBP1, ARID2, KANSL1L, MAP2K6, CLDN16, FAM161A, LRTOMT, RPS6KB1, MRGPRF, PDE2A, CNPY4
